Organism: Homo sapiens
Source: Comparative Toxicogenomics Database

Marker or mechanism genes (45):
- ABCA1 (ATP binding cassette subfamily A member 1): PMID 19878707
- ABCG1 (ATP binding cassette subfamily G member 1): PMID 19878707
- ACAT1 (acetyl-CoA acetyltransferase 1): PMID 19878707
- ACE (angiotensin I converting enzyme): PMID 10099885, 7593601
- ADIPOQ (adiponectin, C1Q and collagen domain containing): PMID 19539174
- ADIPOR1 (adiponectin receptor 1): PMID 19539174
- ALB (albumin): PMID 11938814
- CAT (catalase): PMID 16518626, 19420110
- CBR1 (carbonyl reductase 1): PMID 26282591
- CCL2 (C-C motif chemokine ligand 2): PMID 19420110, 19539174
- CD68 (CD68 molecule): PMID 19539174
- CPT1A (carnitine palmitoyltransferase 1A): PMID 19878707
- CRP (C-reactive protein): PMID 19539174
- CYBA (cytochrome b-245 alpha chain): PMID 19420110
- CYBB (cytochrome b-245 beta chain): PMID 19420110
- CYP2B6 (cytochrome P450 family 2 subfamily B member 6): PMID 15248218
- CYP2C19 (cytochrome P450 family 2 subfamily C member 19): PMID 15248218
- FABP1 (fatty acid binding protein 1): PMID 19878707
- FASN (fatty acid synthase): PMID 19878707
- GATA3 (GATA binding protein 3): PMID 26970513
- GUCA2B (guanylate cyclase activator 2B): PMID 15780094
- HAMP (hepcidin antimicrobial peptide): PMID 16929540
- HBEGF (heparin binding EGF like growth factor): PMID 21937979
- HMGCR (3-hydroxy-3-methylglutaryl-CoA reductase): PMID 19878707
- IL6 (interleukin 6): PMID 19539174
- MLXIPL (MLX interacting protein like): PMID 19878707
- MSR1 (macrophage scavenger receptor 1): PMID 19878707
- MYH9 (myosin heavy chain 9): PMID 18794854, 18794856
- NCF1 (neutrophil cytosolic factor 1): PMID 19420110
- NFKB1 (nuclear factor kappa B subunit 1): PMID 19420110
- NGF (nerve growth factor): PMID 24244623
- NOX4 (NADPH oxidase 4): PMID 19420110
- PAX2 (paired box 2): PMID 16631587
- PPARA (peroxisome proliferator activated receptor alpha): PMID 19878707
- PTGS1 (prostaglandin-endoperoxide synthase 1): PMID 19420110
- PTGS2 (prostaglandin-endoperoxide synthase 2): PMID 19420110
- RELA (RELA proto-oncogene, NF-kB subunit): PMID 19420110
- RETN (resistin): PMID 19539174
- SCARB1 (scavenger receptor class B member 1): PMID 19878707
- SERPINE1 (serpin family E member 1): PMID 19420110
- SREBF1 (sterol regulatory element binding transcription factor 1): PMID 19878707
- SREBF2 (sterol regulatory element binding transcription factor 2): PMID 19878707
- TBX21 (T-box transcription factor 21): PMID 26970513
- TGFB1 (transforming growth factor beta 1): PMID 19420110
- TNF (tumor necrosis factor): PMID 19539174

Therapeutic target genes (3):
- EPO (erythropoietin): PMID 16707910
- HMOX1 (heme oxygenase 1): PMID 22622455
- IGF1 (insulin like growth factor 1): PMID 10198369

Disease: Kidney Failure, Chronic
Identifier: MESH:D007676
